microRNA set: Lys63-specific deubiquitinase activity
Species: Homo sapiens
Database: miEAA, miRPathDB GO Molecular function mature

microRNAs (5):
- hsa-miR-6754-3p
- hsa-miR-4772-5p
- hsa-miR-23b-3p
- hsa-miR-412-3p
- hsa-miR-4528
